Negative regulators of torso signaling pathway (TORS-N)
Drosophila melanogaster, FlyBase signaling pathways

Identifier: FBgg0000940
Parent terms: subgroup of Torso signaling pathway (TORS)

Members (7):
- Cul3 (Cullin 3)
- gcl (germ cell-less)
- Hrs (Hepatocyte growth factor regulated tyrosine kinase substrate)
- krz (kurtz)
- RasGAP1 (Ras GTPase activating protein 1)
- sty (sprouty)
- vap (vacuolar peduncle)
